Phenotype: impaired liver regeneration
Species: Mus musculus
Database: Mouse Genome Informatics, Mammalian Phenotype annotations of single-gene genotypes
Description: decrease in the renewal, repair, and/or regrowth of liver tissue following injury or disease
Identifier: MP:0005517
Synonyms: decreased hepatic regeneration; decreased liver regeneration; impaired hepatic regeneration; reduced hepatic regeneration; reduced liver regeneration
Parent terms: is a abnormal liver regeneration

Genes whose perturbation gives this phenotype (17):
- Pcsk9 (proprotein convertase subtilisin/kexin type 9): Pcsk9<tm1.2Prat>/Pcsk9<tm1.2Prat> PMID:18666258
- Gfer (growth factor, augmenter of liver regeneration): Gfer<tm1(KOMP)Mbp>/Gfer<+> PMID:25977511
- Slc39a14 (solute carrier family 39 (zinc transporter), member 14): Slc39a14<tm1Lex>/Slc39a14<tm1Lex> PMID:22374166
- Timp3 (tissue inhibitor of metalloproteinase 3): Timp3<tm1Rkho>/Timp3<tm1Rkho> PMID:15322543
- Cav1 (caveolin 1, caveolae protein): Cav1<tm1Kur>/Cav1<tm1Kur> PMID:16973879
- Tcra-J (T cell receptor alpha, joining region): Tcra-J<tm1Tgi>/Tcra-J<tm1Tgi> PMID:14578850
- Il6 (interleukin 6): Il6<tm1Poli>/Il6<tm1Poli> PMID:8910279
- C3 (complement component 3): C3<tm1Crr>/C3<tm1Crr> PMID:19620784; C3<tm1Hrc>/C3<tm1Hrc> PMID:15240660
- Crem (cAMP responsive element modulator): Crem<tm1Saco>/Crem<tm1Saco> PMID:9851970
- Egr1 (early growth response 1): Egr1<tm1Jmi>/Egr1<tm1Jmi> PMID:15265859
- Nme1 (NME/NM23 nucleoside diphosphate kinase 1): Nme1<tm1Jyd>/Nme1<tm1Jyd> PMID:12848338
- Fah (fumarylacetoacetate hydrolase): Fah<tm1Mgo>/Fah<tm1Mgo> PMID:18598944
- Abtb2 (ankyrin repeat and BTB domain containing 2): Abtb2<tm1Zgwg>/Abtb2<tm1Zgwg> PMID:19393728
- Cebpb (CCAAT/enhancer binding protein beta): Cebpb<tm1Vpo>/Cebpb<tm1Vpo> PMID:9727068; Cebpb<tm2.1Acle>/Cebpb<tm2.1Acle> PMID:20047998
- Igfbp1 (insulin-like growth factor binding protein 1): Igfbp1<tm1Taub>/Igfbp1<tm1Taub> PMID:12556485
- C3ar1 (complement component 3a receptor 1): C3ar1<tm1Raw>/C3ar1<tm1Raw> PMID:15240660
- Mgat3 (mannoside acetylglucosaminyltransferase 3): Mgat3<tm1Pst>/Mgat3<tm1Pst> PMID:14633700
